GOLGA2
Homo sapiens, Harmonizome dataset Pathway Commons Protein-Protein Interactions

golgin A2. The Golgi apparatus, which participates in glycosylation and transport of proteins and lipids in the secretory pathway, consists of a series of stacked cisternae (flattened membrane sacs). Interactions between the Golgi and microtubules are thought to be important for the reorganization of the Golgi after it fragments during mitosis. This gene encodes one of the golgins, a family of proteins localized to the Golgi. This encoded protein has been postulated to play roles in the stacking of Golgi cisternae and in vesicular transport. Several alternatively spliced transcript variants of this gene have been described, but the full-length nature of these variants has not been determined. [provided by RefSeq, Feb 2010] (NCBI Entrez Gene Database, 2801)

Link: http://www.ncbi.nlm.nih.gov/gene/2801
Set type: interacting protein
Association: protein-protein associations from low-throughput or high-throughput protein-protein interaction data
Measurement: association by data aggregation

Genes (802):
AAK1, ABHD17A, ABLIM1, ACACA, ACHE, ACOT8, ACOX1, ACSL1, ACSL3, ACSL4, ACTB, ACTC1, ACTL6A, ACTN1, ACTN4, ACTR2, ACTR3, AFG3L2, AGPS, AGRN, AHNAK, AIFM1, AIMP1, AIMP2, AKAP8,
AKAP8L, AKAP9, ALB, ALDH3A2, ALKBH7, ALYREF, ANKRD11, ANXA2, AP2A1, AP2M1, APC, APMAP, APOB, ARFGEF1, ARFGEF2, ARG1, ARL8B, ARNT2, ARSB, ATAD3A, ATAD3B, ATG9A, ATP1A1, ATP1B3, ATP2A2,
ATP2B4, ATP5F1A, ATP5F1B, ATP5F1C, ATP5PB, ATP5PO, ATP6V1C2, ATP9A, ATR, ATXN7, AUP1, AURKA, AURKB, AZI2, B3GNT1, BCAP31, BCLAF1, BMP2K, BRI3BP, C1orf35, CAD, CALCOCO2, CAMK2D, CAMK2G, CAMKK2,
CANX, CAPRIN1, CAPZB, CAT, CCNA2, CCNB1, CCNB2, CCNC, CCND1, CCNE1, CCNE2, CCNH, CCNJ, CCNT1, CCT2, CCT3, CCT4, CCT5, CCT6A, CCT7, CCT8, CDC20, CDC5L, CDK1, CDK13,
CDK19, CDK2, CDK3, CDK7, CDKN1A, CDKN1B, CDKN1C, CDT1, CEP55, CERS1, CHD4, CIP2A, CKAP4, CKS1B, CKS2, CLCC1, CLPB, CLPTM1, CLPX, CLTC, COL8A1, COMT, COPA, COPB1, COPB2,
CREBBP, CRMP1, CSE1L, CSNK2A1, CSTF1, CSTF2T, CTTNBP2, CTTNBP2NL, CYB5R3, CYP51A1, DARS1, DBN1, DCD, DCTN4, DCX, DDB1, DDOST, DDR1, DDX17, DDX18, DDX20, DDX21, DDX27, DDX3X, DDX3Y,
DDX5, DDX50, DDX54, DECR1, DEK, DGCR6, DHCR7, DHRS7, DHRS7B, DHX15, DHX30, DHX9, DISC1, DKC1, DLAT, DLST, DNAH2, DNAJA1, DNAJA2, DNAJB11, DNAJB12, DNAJC10, DPM1, DSC1, DSG1,
DSP, DST, DYNC1H1, DYNC1I2, DYNC1LI1, DYNC1LI2, DYNLL1, EEA1, EEF1A1, EEF1A1P5, EEF1A2, EEF1D, EEF1G, EFTUD2, EGFR, EIF2B1, EIF2B2, EIF2B3, EIF2B4, EIF2B5, EIF2S3, EIF3A, EIF3B, EIF3C, EIF3E,
EIF3F, EIF3I, EIF3L, EIF4A1, EIF4G1, EIF4G3, EIPR1, ELAVL1, EMD, EP300, EP400, EPB41L5, EPHX1, EPPK1, EPRS1, ERCC3, ESR1, ESYT1, ESYT2, EWSR1, EXOSC10, FAF2, FANCD2, FAR1, FBXO28,
FDFT1, FER, FGFR1OP2, FLG2, FLNA, FLNB, FMR1, FTSJ3, FUS, G3BP1, G3BP2, GAK, GANAB, GAPDH, GCN1, GDPD1, GEMIN5, GLUD1, GLYR1, GMNN, GNB1, GNB2, GNB4, GNL2, GNL3,
GNPAT, GOLGB1, GORASP1, GORASP2, GPAT4, GPRC5A, GPS2, GSK3A, GSK3B, GSN, GTF2I, GTPBP4, GZMA, GZMK, H1-1, H4C6, HACD3, HADHA, HAX1, HDAC1, HDAC2, HDAC6, HEATR1, HEBP1, HECTD1,
HLA-C, HM13, HNF4A, HNRNPA0, HNRNPA1, HNRNPA1L2, HNRNPA2B1, HNRNPA3, HNRNPAB, HNRNPC, HNRNPD, HNRNPDL, HNRNPF, HNRNPH1, HNRNPK, HNRNPL, HNRNPM, HNRNPR, HNRNPU, HNRNPUL1, HNRNPUL2, HRNR, HSD17B12, HSD17B4, HSP90AA1,
HSP90AB1, HSPA1B, HSPA1L, HSPA5, HSPA8, HSPA9, HSPD1, HTATSF1, HTRA1, HUWE1, IARS1, IDS, IKBKE, ILF2, ILF3, IMPDH2, INTS1, IPO7, IPO8, IQCE, IQGAP1, IRF3, ITGB4, ITPKB, ITSN2,
JUP, KANK2, KANSL1, KARS1, KCTD9, KHSRP, KLB, KLHDC2, KPNA2, KRT1, KRT10, KRT13, KRT14, KRT15, KRT16, KRT17, KRT18, KRT19, KRT2, KRT5, KRT6A, KRT6B, KRT7, KRT73, KRT77,
KRT8, KRT80, KRT9, KTN1, LACTB, LARP1, LARP4, LARS1, LETM1, LGALS3BP, LMAN2, LMBR1, LMNA, LPCAT1, LRPPRC, LRRC59, LUC7L3, LUZP2, LYAR, MAD1L1, MAP3K11, MAPK14, MAPK15, MAPK8, MARK1,
MARK2, MARK3, MARK4, MATR3, MDM2, MDN1, MED12, MED13, MED13L, MED14, MED15, MED16, MED17, MED20, MED23, MED24, MED25, MED26, MED27, MED29, MED4, MED8, MED9, MELK, MET,
MIDEAS, MKI67, MNAT1, MOB4, MOGS, MON2, MRE11, MRPS27, MRPS9, MTDH, MTREX, MTX1, MVP, MYBBP1A, MYH14, MYH9, MYL6, MYL6B, MYO1B, MYO1C, MYO6, NAP1L1, NAT10, NCLN, NCSTN,
NDE1, NDN, NDUFS2, NDUFS3, NIP7, NIPSNAP1, NLRX1, NME4, NOMO1, NONO, NOP2, NOP56, NOP58, NPM1, NQO2, NRF1, NSDHL, NSUN2, NUCLEOLIN, NUMA1, NUP153, NUP205, NUP210, NUP93, OSBPL8,
PABPC1, PABPC4, PARP1, PDCD10, PDCD6, PDHB, PDPK1, PELP1, PFKP, PGAM5, PGRMC1, PGRMC2, PHGDH, PIKFYVE, PIM1, PKD2, PKM, PKN1, PKN2, PLEC, POLD1, POLR2A, POLR2B, POM121, POP1,
PPP1CA, PPP2CA, PPP2CB, PPP2R1A, PPP2R1B, PPP6C, PPT1, PRDX1, PRKAA1, PRKAA2, PRKAB1, PRKAB2, PRKAG1, PRKAG2, PRKAR2A, PRKCA, PRKCD, PRKDC, PRMT1, PRP4K, PRPF19, PRPF4, PRPF6, PRPF8, PSIP1,
PSMA2, PSMA6, PSMA7, PSMC1, PSMC2, PSMC3, PSMC4, PSMC5, PSMC6, PSMD1, PSMD12, PSMD2, PSMD3, PTBP1, PTBP2, PTGES2, PTOV1, PTPN1, PUF60, PYCR2, QARS, RAB11A, RAB14, RAB1A, RAB1B,
RAB2A, RAB33B, RAB4A, RAB5B, RAB5C, RAB6A, RAB7A, RAB8A, RACK1, RAD23B, RAD50, RAI14, RALGAPB, RANBP2, RANGAP1, RARS1, RBBP4, RBBP7, RBL1, RBL2, RBM14, RBM17, RBM28, RBM39, RBMX,
RDH11, RDH13, RFC3, RPL10, RPL10A, RPL11, RPL12, RPL13, RPL13A, RPL14, RPL15, RPL17, RPL18, RPL18A, RPL19, RPL22, RPL23, RPL23A, RPL24, RPL27, RPL27A, RPL3, RPL30, RPL31, RPL36,
RPL36A, RPL36AL, RPL37A, RPL4, RPL5, RPL6, RPL7, RPL7A, RPL8, RPLP0, RPN1, RPN2, RPS10, RPS11, RPS12, RPS13, RPS14, RPS15A, RPS16, RPS18, RPS19, RPS2, RPS20, RPS23, RPS24,
RPS25, RPS26, RPS27, RPS28, RPS3, RPS3A, RPS4X, RPS5, RPS6, RPS6KA1, RPS6KA3, RPS6KA4, RPS6KA6, RPS7, RPS8, RPS9, RPSA, RRBP1, RRP12, RSL1D1, RTN4, RTRAF, RUSC2, RUVBL1, RUVBL2,
SACK1H, SACM1L, SCAMP3, SCCPDH, SCEL, SCFD1, SCO2, SCYL2, SEC22B, SEC61A1, SERBP1, SERPINB12, SF3A1, SF3B1, SF3B2, SF3B3, SF3B4, SFI1, SFPQ, SHOC2, SIK2, SIK3, SIKE1, SKP1, SKP2,
SLC25A3, SLC25A5, SLC3A2, SLC7A5, SLMAP, SMARCA4, SMC1A, SMC2, SMC3, SMC4, SNRNP200, SNRNP40, SNRPA1, SNRPB2, SNRPD1, SNRPD2, SNRPD3, SNRPE, SNTA1, SPAG5, SPR, SPTAN1, SPTBN1, SPTLC1, SPTLC2,
SQSTM1, SRP14, SRP68, SRP72, SRPK1, SRPK2, SRPRB, SRRM1, SRRM2, SRSF1, SRSF2, SRSF6, SRSF7, STAU1, STK10, STK25, STK3, STK33, STK4, STRIP2, STRN, STRN3, STRN4, STT3A, STT3B,
SUB1, SUCLA2, SUPT16H, SURF4, SYK, SYNCRIP, TANK, TAOK1, TBC1D15, TBCD, TBK1, TBL2, TCF19, TCOF1, TCP1, TF, TFG, TFRC, THOC2, THRAP3, THYN1, TIMM50, TM9SF4, TMED2, TMED9,
TMEM109, TMEM161A, TMX1, TNIK, TNK1, TNK2, TNPO1, TOMM70, TOP1, TOP2A, TOP2B, TOR1AIP1, TP53BP1, TPR, TRAF3IP2, TRAF6, TRAFD1, TRAP1, TRIM28, TRIM29, TRIP12, TRIP13, TSGA10, TTI1, TTN,
TTR, TUBA1A, TUBA1B, TUBA1C, TUBA4A, TUBB, TUBB3, TUBB4B, TUBGCP2, TUBGCP4, TUFM, U2AF2, UBA52, UBAP2L, UBB, UBC, UBE2U, UBE3C, UBTF, ULK3, UNC45A, UPF1, USO1, UTP3, UTRN,
VAC14, VAT1, VCP, VPS51, VPS52, VPS53, WDR36, WRNIP1, XPO1, XPO5, XRCC6, XRN2, YBX1, YBX3, YIPF3, YME1L1, YTHDC1, YTHDF2, YWHAB, YWHAE, YWHAG, YWHAQ, YWHAZ, ZDHHC17, ZNF250,
ZNF326, ZNF594
